GO term: Fas signaling pathway
Species: Mus musculus
Database: Gene Ontology annotations
Description: The series of molecular signals initiated by the binding of a ligand to a Fas receptor on the surface of the cell, and ending with the regulation of a downstream cellular process, e.g. transcription. Fas is a death domain-containing member of the tumor necrosis factor receptor (TNFR) superfamily.
Identifier: GO:0036337
Synonyms: Apo-1 signaling pathway; CD95 signaling pathway; Fas receptor signaling pathway; FasR signaling pathway
Parent terms: is a cell surface receptor signaling pathway
Aspect: biological process
Evidence codes: IBA biological aspect of ancestor; IEA electronic annotation; ISO sequence orthology; ISS sequence or structural similarity

Genes annotated directly (3):
- Casp8ap2 (caspase 8 associated protein 2): involved in, ISS; IBA; ISO
- Fas (Fas cell surface death receptor): involved in, ISO
- Faf1 (Fas-associated factor 1): involved in, ISS; IEA; ISO
